CSNK1A1 (casein kinase 1 alpha 1)
Homo sapiens, KEA3, PhosphoNetworks.rawKSI library

Content: substrates found on protein microarrays (PhosphoNetworks)

Substrates (45):
- AGER (advanced glycosylation end-product specific receptor)
- ANKS1A (ankyrin repeat and sterile alpha motif domain containing 1A)
- ASAP3 (ArfGAP with SH3 domain, ankyrin repeat and PH domain 3)
- CAMKK1 (calcium/calmodulin dependent protein kinase kinase 1)
- CHGB (chromogranin B)
- CSRP1 (cysteine and glycine rich protein 1)
- CSRP3 (cysteine and glycine rich protein 3)
- CTTN (cortactin)
- DHX29 (DExH-box helicase 29)
- EIF4B (eukaryotic translation initiation factor 4B)
- EIF4H (eukaryotic translation initiation factor 4H)
- EP400 (E1A binding protein p400)
- ERCC6L (ERCC excision repair 6 like DNA helicase)
- ETS1 (ETS proto-oncogene 1, transcription factor)
- FIP1L1 (factor interacting with PAPOLA and CPSF1)
- GNA12 (G protein subunit alpha 12)
- GPBP1 (GC-rich promoter binding protein 1)
- GPBP1L1 (GC-rich promoter binding protein 1 like 1)
- KHDRBS2 (KH RNA binding domain containing, signal transduction associated 2)
- LAS1L (LAS1 like ribosome biogenesis factor)
- LRRFIP1 (LRR binding FLII interacting protein 1)
- MDM2 (MDM2 proto-oncogene)
- MDM4 (MDM4 regulator of p53)
- MRPS31 (mitochondrial ribosomal protein S31)
- NCBP2 (nuclear cap binding protein subunit 2)
- NOC2L (NOC2 like nucleolar associated transcriptional repressor)
- PLG (plasminogen)
- POP7 (POP7 ribonuclease P/MRP subunit)
- PPIE (peptidylprolyl isomerase E)
- PQBP1 (polyglutamine binding protein 1)
- R3HDM2 (R3H domain containing 2)
- RBM17 (RNA binding motif protein 17)
- RBPMS (RNA binding protein, mRNA processing factor)
- RPP14 (ribonuclease P/MRP subunit p14)
- SFMBT1 (Scm like with four mbt domains 1)
- SLC4A1AP (solute carrier family 4 member 1 adaptor protein)
- SMYD5 (SMYD family member 5)
- TERF2IP (TERF2 interacting protein)
- TSC22D4 (TSC22 domain family member 4)
- UBXN1 (UBX domain protein 1)
- XRCC4 (X-ray repair cross complementing 4)
- ZCCHC8 (zinc finger CCHC-type containing 8)
- ZHX1 (zinc fingers and homeoboxes 1)
- ZNF428 (zinc finger protein 428)
- ZYX (zyxin)
